PROX2 (prospero homeobox 2)
Homo sapiens, ChEA3 tissue library, endocrine glands

Content: genes co-expressed with the factor in samples of this tissue

Co-expressed genes (300):
ABCD1P2, RP1-232L24.4, KARS1P1, USP17L22, CICP23, RP11-216N14.5, AC009237.10, KB-1396H2.2, AKR1B1P6, AC010522.1, NBPF7P, TSBP1, ADORA2BP1, KRT18P39, OR7E105P, RP11-126O22.11, ZFRP1, NPAP1P6, CICP8, SPACA1, SRY, OR4A16, RP11-433P17.1, CALHM3, RFPL4AP1,
MTND1P20, TTC39DP, SLC6A19, SLC22A14, GAGE12C, GAGE12D, SSU72P6, HMX2, DNM1P49, SMPD4P2, SSU72L5, PRR30, IL13, AIFM1P1, MARCKSL1P1, RP11-219G17.6, OR11K2P, RP11-163O19.11, RP11-89B16.2, CEACAM18, UCMA, AC006509.4, OR2J4P, SHMT1P1, TPT1P11,
SSU72L4, TRBV7-9, RP11-1060J15.5, RP11-716A19.3, OR2M5, CTC-360J11.4, AC011406.2, OR2M7, THUMPD1P1, RP11-564C4.4, CICP11, POM121L12, BCRP6, RP11-345P4.11, PGAM4P2, USP17L16P, KRT74, AK4P5, HMGN2P30, AC092159.1, TTTY25P, RP11-536P16.4, TMEM256P1, FAM90A17, KIR3DP1,
KRT17P1, AC006461.2, GOLGA8EP, SPACA3, CTD-3236F5.1, UNC93B2, TRIM43, RP11-241F15.5, HAPLN4, KRTAP10-7, FECHP1, RP11-129B9.2, RP11-344L13.1, RP11-347C12.12, AP000350.8, PRELID3BP10, CYP2A7P1, RP13-1056D16.2, CTD-3148I10.9, NUDT19P5, RP11-4M23.4, CYP2C59P, RPL7P25, RP11-1378G18.1, CT45A1,
SP9, FO538757.2, RP11-414H17.2, RP11-536P16.8, KRTAP10-3, YPEL5P2, PRAMEF6, KIR2DS4, RP11-90H3.1, POTED, CTC-523E23.10, PDLIM1P3, CFAP77, CICP22, CIMAP1D, VSTM2B, TECRP2, IMPDH1P11, RP11-356C4.6, GOT2P2, AC007322.3, AC010141.1, KRTAP6-3, RPS24P16, RBPJP6,
AC069282.6, RP11-56P9.10, SLC32A1, FIG4, RP1-290I10.2, RPL23AP4, IGLV3-13, RP11-102M11.1, ADAM6, ANKRD26P3, RP11-371E8.2, KRT8P40, RP11-382J24.2, S100A7A, RP11-467J12.2, PYDC1, RNF151, H2BW2, RP11-293B20.2, PRDM9, CTB-96E2.2, GOLGA8DP, HTR4, RP11-640N20.8, CHRNA2,
ODF4, GOLGA2P8, RP11-281O15.7, PDCD6IPP1, PGLYRP1, RP11-5N19.3, TBC1D21, MARK2P15, CH507-152C13.4, MYBPHL, UROC1, MTCYBP14, RP11-674I16.1, MRPS31P1, OR1X5P, MAGEB6B, SLC22A8, OR2F1, CUBNP1, SEPTIN7P1, PRR23B, AKR1C8, ABC14-864958H18.2, SPATA31E1, SPATA8,
SLC28A1, AL133244.1, PLPPR5, KRT18P50, MTATP6P30, RPS18P9, TUBB8P3, PSMC1P13, PURG, RP11-333A23.2, WFDC12, KRT16P1, DCAF13P2, RPS4XP19, GRPEL2P3, RP11-262H14.5, TYW3, HNRNPH1P2, OR6C72P, RP11-883G10.1, CICP26, EOMES, BX072566.1, RP11-708L7.9, PIEZO1P2,
RP11-144O23.22, RPL4P4, ELMO2P1, RP11-400K9.2, FAM90A5, KCNV2, WFIKKN1, BCRP7, RP11-745H7.1, UOX, RP11-528A4.3, XRCC6P4, MTND2P13, THAP12P5, MTCO3P30, FZD9, GLDCP1, USP17L9P, KIR3DL1, RP11-302F12.2, KRR1P1, SEPHS1P1, TRIL, CAPN14, RP11-104C4.2,
TERF1P5, RP11-288K12.1, ANKRD53, AC010150.1, FOXD4L5, RP11-4K3__A.3, GIN1, FCGR3B, CTD-3187F8.12, LLNLR-276E7.1, RP11-548K12.1, RP11-115A14.1, RP1-102E24.9, RP11-667F9.1, CCDC87, KRT25, ZNF559, PUDPP2, RFX8, SUMO1P2, GNAQP1, FOLH1B, RWDD4, RP11-440J4.2, LAIR2,
RABIF, REXO1L6P, NIPSNAP3A, AK6, PNPLA8, KRT18P24, POLG2, GPR32P1, C4orf17, LILRA1, ZNF182, GRIA1, DNAJC27, GLI2, HSPD1P10, RAC1P4, PTPN2P2, CTC-451A6.5, NPY2R, RP11-178H8.3, OR8D2, TMEM41B, KB-226F1.5, CFAP100, DPP8,
KISS1R, LINC02881, CABP1, FGFBP3, PRPSAP2, DNM1P34, GTF2IRD1P1, MESP1, RPL36AP15, RP11-632K20.6, RMDN2, CYP2C9, SPATA31G1, MRPS27, DPH5, RWDD4P2, GFRA3, TAS1R1, TMBIM7P, USP33, KANSL3, FAM90A12, KCTD6, YBX1P4, DCDC2B
